# ZKSCAN3 (zinc finger with KRAB and SCAN domains 3)

Organism: Homo sapiens
Source: ChEA3 tissue library, innate immunity
Content: genes co-expressed with the factor in samples of this tissue

Co-expressed genes (300):
FCRL2, ALOX12P2, ZNF571, CAPN13, TMC1, PRDM9, TM4SF18, HMGB3P20, COQ10A, PKHD1, CPNE5, PCDHA10, OFD1P17, GTF2IP2, GTF2IP6, WDR87, RP11-430H12.2, HPR, DMBT1, POU5F1P4, RP11-775L16.1, RPSAP43, ATP2C2, HOXA4, CFAP70,
RP11-49K24.5, IGLV1-47, TMEM256P2, AC019181.3, POM121L6P, RP11-106D4.3, RP11-263C24.3, AC016694.2, IGHV3-11, RP11-526K21.2, SLC25A15P3, RP11-777F6.3, HMGB1P45, ZNF705B, EVX1, CLK3P2, RPL31P52, AC141272.1, RP11-760D2.12, TAS2R43, OR52M1, RP11-70K10.2, TRAV18, RNF138P1, NACAP7,
CTD-3233P19.7, RPS27P22, OR1S1, OR2X1P, DUX4L16, CTD-2195M18.2, HLA-Z, NDUFA5P3, RP5-892G5.2, HMGN2P30, OR5D14, MTCO2P3, POM121L14P, OR4K17, AC010086.1, AC009945.4, ZNF29P, CHRNG, RP11-792A8.3, CYMP, CIMIP2C, KRTAP5-4, RP11-322D14.1, ZDHHC20P4, RP11-562A8.1,
RP11-157F20.1, CTA-351J1.1, NDUFB4P8, KRT8P3, ZNF37BP, FMR1NB, RP11-532F6.2, RP11-361M10.3, FDPSP6, C6orf58, ATG9B, MLANA, AC006946.12, AC008746.5, RP11-280O24.3, CIAPIN1P, RP11-883G10.1, RPS15AP10, RP11-403I13.10, AC068134.10, PTCHD1, ATP8A2P3, TAS1R3, RIMBP2, RHOQP1,
RP11-173E2.1, SMARCE1P5, ZNF568, DUX4L46, ZNF814, TNFRSF13B, RP11-344P13.3, OCLM, RP11-723O4.3, C10orf71, NT5DC3, ONECUT3, IGHJ3, DQX1, RPL35AP21, SPATA31C1, C20orf204, GRM4, RP11-23J18.1, ZNF461, ZNF585B, FRMD8P1, RP11-99A14.1, POU2AF1, UBE3D,
ZNF154, IGKV3-15, TBCK, TMEM25, RP11-5P18.1, ANKRD34A, KRT72, NANOG, RP11-111M22.2, NR1I3, ZNF674, SERPINA2, LRRC14B, ACKR2, RP11-486M3.3, RP11-544A12.5, PPIAP20, GUSBP2, GABPB2, SLC36A3, CTD-2062A1.2, CCDC90B, LONP2, PTPN3, RAET1E,
ROCK1P1, USHBP1, EFCAB5, RASSF6, MITD1, B3GALT5, C19orf44, NFE2L3P1, POM121L7P, ZNF669, CFAP221, ZNF429, C2orf81, AC012513.4, CYB5R5, FAM227A, GDA, FOLH1, SPIRE2, CCNB3P1, IGHV4-31, FAM185BP, XRCC2, ZNF383, SPATA6L,
LRRC74B, CC2D2B, SEC14L3, ACSM2A, FOXS1, ATP10B, ZNF891, DNASE1, ZNF587, CD19, SLC27A5, CT476828.21, CT476828.5, HSD17B2, ZNF471, OLAH, FDPSP3, SETP3, GPALPP1, CA5B, ZNF793, RHD, POLN, AC093838.4, PKD1L2,
TMEM116, MCF2L2, SACK1F, PCDHGA8, PDC, ARHGAP28, GNRHR2, RP4-809F4.1, ZNF493, ELAPOR1, GGT6, CDKL5, MANSC1, KCNT1, FAM238A, FAM228B, PDE6A, ACSL6, ZNF8, LDLRAD1, LGI1, LA16C-17H1.3, PTPRCAP, ZNF90P1, PLPP2,
C12orf60, KIR3DX1, DRC8, SIRT5, ZNF519, HELB, SPMIP5, HYKK, ZIK1, RP11-515E23.1, EFHC1, EFCAB6, BTNL9, NOS1, AC000095.12, CFAP97D1, RNFT2, ABCA17P, RP11-153I24.5, CFAP92, RP5-1198O20.5, GPLD1, IGHM, KIF6, LGALS14,
MMS22L, DNAH7, ZBTB8A, ZNF544, NPFFR1, CFAP69, TRAPPC2, ASB3, FAM221A, SLC28A2, COL28A1, TMEM14EP, OLA1P3, NOPCHAP1, CTD-2026D20.3, RP11-307A17.2, RPL21P7, LCLAT1, NEK5, EPPIN, DDX53, SLCO1A2, TLCD2, IZUMO2, RP11-134K13.2,
FGF13, ZNF506, OR13I1P, WTIP, EML6, SPINK9, ORC2, SLC36A2, TRMT9B, KLRD1, RP11-124L9.2, XPNPEP3, CTC-543D15.1, RP11-564A8.4, MEIOC, GTF2IRD2, MORN3, RASEF, ZNF689, RP1-283E3.4, NME7, HERC2P8, PLSCR2, ADGRD2, FOXL2NB
